GO term: proteasome regulatory particle assembly
Species: Drosophila melanogaster
Database: Gene Ontology annotations
Description: The aggregation, arrangement and bonding together of a mature, active proteasome regulatory particle complex.
Identifier: GO:0070682
Synonyms: proteasome regulatory complex assembly
Parent terms: is a proteasome assembly
Aspect: biological process
Evidence codes: IBA biological aspect of ancestor; IEA electronic annotation

Genes annotated directly (1):
- CG9588 (uncharacterized protein): involved in, IEA; IBA
